Disease: Sertoli-Leydig cell tumor of intermediate differentiation
Species: Homo sapiens
Database: DisGeNET, all sources
UMLS: C1318541
Class: Neoplastic Process

Score 0.1 to 0.3 (1):
- DICER1 (dicer 1, ribonuclease III)

Score below 0.1, mostly text-mined (5):
FOXL2, AKT1, AR, HSD17B1, KMT2D
